SKIL (SKI like proto-oncogene)
Homo sapiens, RegNetwork

Targets (76):
ADAM12, ASCC3, CBX4, CDC16, CDC27, CHPF, COL4A2, CPNE1, CPNE2, CPNE4, CXXC5, DHX30, EEF1G, EIF4G2, FAF1, FBLN1, FN1, FZR1, GLUL, GOLGB1, HEY1, HEYL, HIPK1, HIPK3, IL36RN,
KRT81, LRP1, MACF1, MORC4, MYG1, NCOR1, NCOR2, NID1, NID2, PAPPA, PIAS1, PIAS3, PIAS4, PLCD3, PPL, PSG3, PSMC2, PTPRF, PYCR2, SETDB1, SKI, SKIL, SMAD1, SMAD2, SMAD3,
SMAD4, SMAD7, SMURF2, SNRNP70, SNX17, SPARCL1, SRP72, SVEP1, TDG, TDP2, TFPI2, TRAK1, TRIM62, TRIM69, TSKU, TTF2, UBE2I, UIMC1, USP25, XRCC6, ZBTB3, ZBTB6, ZMYM2, ZMYM5, ZNF106,
ZZEF1
